Organism: Danio rerio
Source: Gene Ontology annotations
Aspect: biological process
Evidence codes: IEA electronic annotation; ISS sequence or structural similarity

Genes annotated directly (4):
- slc47a1 (solute carrier family 47 member 1): involved in, IEA
- slc47a2.1 (solute carrier family 47 member 2, tandem duplicate 1): involved in, IEA; ISS
- slc47a2.2 (solute carrier family 47 member 2, tandem duplicate 2): involved in, IEA
- slc47a5 (solute carrier family 47 member 5): involved in, IEA

GO term: xenobiotic detoxification by transmembrane export across the plasma membrane
A process that reduces or removes the toxicity of a xenobiotic by exporting it outside the cell.
Identifier: GO:1990961
Parent terms: is a xenobiotic export from cell; is a export across plasma membrane; part of detoxification
